microRNA: mmu-miR-3075-5p
Species: Mus musculus
Database: DIANA-TarBase v9

Targets supported by HITS-CLIP (4):
Pofut1 Usp15 Ccnk Kdelr1
